# chemokine (C-C motif) ligand 12 binding

Organism: Mus musculus
Source: Gene Ontology annotations
Aspect: molecular function
Evidence codes: IPI physical interaction

Binding to chemokine (C-C motif) ligand 12.

Genes annotated directly (1):
- Ccr2 (C-C motif chemokine receptor 2): enables, IPI with Ccl12 PMID:8996246

Identifier: GO:0035716
Synonyms: CCL12 binding
Parent terms: is a C-C chemokine binding
